18544165-Table2
Homo sapiens, Harmonizome dataset GeneSigDB Published Gene Signatures

Study: PMID:18544165
Link: http://genesigdb.org/genesigdb/signaturedetail.jsp?signatureId=18544165-Table2
Set type: PubMedID
Association: gene-PubMedID associations by PubMedID of publication reporting gene signature
Measurement: association by data aggregation

Genes (25):
- ADAM12 (ADAM metallopeptidase domain 12)
- COL4A1 (collagen type IV alpha 1 chain)
- COL5A1 (collagen type V alpha 1 chain)
- COL5A3 (collagen type V alpha 3 chain)
- CSTA (cystatin A)
- CYB5R3 (cytochrome b5 reductase 3)
- DMKN (dermokine)
- FADS1 (fatty acid desaturase 1)
- FAP (fibroblast activation protein alpha)
- FBXL19 (F-box and leucine rich repeat protein 19)
- FN1 (fibronectin 1)
- ITGA1 (integrin subunit alpha 1)
- IVL (involucrin)
- LAMA4 (laminin subunit alpha 4)
- LAMB1 (laminin subunit beta 1)
- LLGL2 (LLGL scribble cell polarity complex component 2)
- MSC (musculin)
- NTHL1 (nth like DNA glycosylase 1)
- PALM2AKAP2 (PALM2 and AKAP2 fusion)
- PLAU (plasminogen activator, urokinase)
- PPL (periplakin)
- SCRG1 (stimulator of chondrogenesis 1)
- SOX4 (SRY-box transcription factor 4)
- TNFAIP3 (TNF alpha induced protein 3)
- TTYH1 (tweety family member 1)
